hemoglobin H disease
Rattus norvegicus, Rat Genome Database disease ontology annotations

An alpha thalassemia that has material basis in contiguous gene deletion of the hemoglobin alpha-1 (HBA1) and alpha-2 (HBA2) genes on one chromosome 16, and a defect, deletional or nondeletional, in either HBA1 or HBA2 on the other.

Identifier: DOID:0110031
Synonyms: alpha thalassemia, haemoglobin H type; alpha thalassemia, hemoglobin H type; alpha-thalassemia intermedia; haemoglobin H disease; haemoglobin H disease, deletional; HBH
Parent terms: is a alpha thalassemia
Evidence codes: ISO sequence orthology

Genes annotated directly (2):
- Hba-a1 (hemoglobin alpha, adult chain 1): ISO from OMIM; ISO from ClinVar PMID:12403490
- Hba-a2 (hemoglobin alpha, adult chain 2): ISO from OMIM; ISO from ClinVar PMID:11410420
